ZNF43 (Homo sapiens): relations recorded in curated interaction databases

ZNF43 interacts with TRIM33 (BioGRID) [PMID 31753913].